Organism: Homo sapiens
Source: Harmonizome dataset ENCODE Transcription Factor Targets (part 1 of 3)
Set type: transcription factor
Association: target gene-transcription factor associations by binding of transcription factor near transcription start site of gene
Measurement: transcription factor DNA-binding by ChIP-seq

Genes (9264):
BCRP3 ZZEF1 GRN CALM3 NCCRP1 RUMY4 SLC29A3 MINDY3 PHF8 DHTKD1 LINC00240 CGGBP1 PNKP COL4A5 YPEL4 CHEK1 RBBP5 MIR3165 ANKRD54 PSRC1 LCMT1 ZNF704 PSMC2 TAF2 NIP7
PMEPA1 AMD1 TRAK2 C20orf144 ADISSP KRT19 LOC390705 ARPC3 PIGA HOXC6 ARPC5L MOB4 ORM1 MIR199A2 MIR21 AQP7P3 PRRT1 POM121 CATSPERZ C14orf119 SCLY GJC1 STK40 MZB1 RRM2
LUC7L ESYT1 RNF166 SLC38A2 ZNF552 TMEM86A LINGO1 FHOD1 KDM4C NARF CCDC63 FGFR1OP2 SNPH WDR81 TAF6 FAM86C2P SPTY2D1 FSIP2 CYP2D6 VSIG10L OR2F2 ZNF3 MDH2 NOSIP CYB561D2
NUP85 ZNF324 FADD NME6 WDR5 HMOX2 SNX13 VPS9D1 SLC35G6 ARID3B GTF2H2 RPL37A SERINC3 SYTL3 TMEM134 SEC11A APOM HYMAI KDELR2 PNISR PCDHA13 HES1 H1-0 ZNF689 PIM1
ANXA2 IER5 CIAPIN1 FBXW9 TRAPPC13 GGNBP2 SNHG8 ZNF581 RNASET2 ISOC2 ZNF425 GPAT2 MORN2 ZDHHC1 WASHC2C TBC1D24 ABL2 ARSL DNAJB2 GEMIN6 SNHG10 PRAG1 PPL KAT7 TMEM39A
MTERF4 UCK2 AKAP13 KMT2A C1orf21 LOC100133331 ADCK1 RNF223 SLC3A2 SIDT2 GZF1 COL6A1 TMBIM4 CCDC117 MIR4440 URM1 SCARNA20 H2AB1 COMMD10 MRPS35 ZNF302 ITM2C MRPL40 MRPS16 UBR7
UCHL1 IL17B HOXC10 GTF3C2 ARAP3 HNRNPA3 S100A2 SLC25A6 TSNAX-DISC1 ANKRD2 SARAF TMEM140 TLN2 MAP7D1 STX18 MGAT2 LOC145783 L3HYPDH FMNL3 BCAP31 THSD1P1 ABHD4 XPA YARS2 ATF3
ZNF12 TATDN1 DHX38 PTPN1 TMEM106B RPRD1A BRMS1 TRIP10 PPIAL4A MARCKS DEGS2 TUBB4B MTBP SETBP1 CYP3A5 XKR8 PPRC1 SLC38A10 ANXA2P2 MIR3180-5 ART4 DHX8 SNRNP25 AFF1 DUX4L4
EXOC6B HNRNPA2B1 F2R BTBD9 REXO1L2P RPS21 GHRL GGCX PLEKHO1 PRPF8 SIGLEC17P MIR4715 S100A12 FOXO3 NR4A1 MAPK6 GBF1 NDUFB9 GHRHR CCDC14 BCL2L2-PABPN1 CYBC1 TEX9 UBE2M ZFP91
TMEM179B SPRING1 ABCC3 RASD1 BHLHE41 ITGA1 GNA13 MIR3648-1 PRKCSH ZNF503-AS1 GABARAPL1 PDZK1 GULP1 GPR155 CDC37L1 C1S IFT140 H2AC12 CILK1 SENP3 RAB5IF LNPK EFNA5 THAP5 ZSCAN9
GLI1 EOLA1 ETAA1 GPRC5C HEXA ZNF664 CYTH2 IFIT2 FAM43B ZC3HAV1 RAB1B GID4 TTYH3 PRR14 RPL17 RFX1 UGT2B28 C4BPB HGC6.3 SPR DNAJA4 ANKFY1 SLAIN2 LTBP1 LINC00261
NEU4 ORMDL3 MED19 TMEM187 PLAC8 FEM1C CREBZF CAPS RPS2 SMG7 RCAN3 RCOR3 MIR3158-1 CHCHD7 KLHL9 PYCR1 GANC SNAR-C2 DUSP10 MIR4647 AP2M1 MICAL2 MIR3926-2 EXD2 MARF1
ZSCAN25 LDAH ZNF296 OGFR TNPO2 SREBF1 RPL26L1 RNF25 RSPH6A C20orf203 RABEPK LY6K PCNX3 CUL4A STEAP1B DOK2 CIC GPR3 ARG2 HERC2P4 CHST1 SLC29A2 PRKRA KIF21A DBF4
DSN1 CAMTA2 FAAP100 WNT5B FAM220A FZD2 TBCE MIR4757 EPM2AIP1 COTL1 TMTC4 MGC16275 MAMLD1 C20orf96 NMRAL2P COL27A1 NOLC1 SNORD45B DCAF13 RAB42 HDAC1 PPP2R5B TFEB SNHG9 RNF39
UXT FBXO17 ADAM17 RNU6ATAC ZBTB5 FAN1 NMT1 CKMT2 MIR4663 MDC1 PPHLN1 TRIQK PHF19 SLC20A2 TIMM17A LINC01559 TMEM143 AGBL5 H1-10 JOSD1 ANKRD13D PSCA VTRNA1-2 NKTR SNORD22
AP1S1 TMEM248 UMPS FAU POC1B-GALNT4 CARMIL3 AHI1 SNORD16 DDX5 UNC45A FASTKD5 RGL1 GCFC2 ALDOA H2BC18 NSUN3 ZNF271P CHEK2 EHD3 PILRB TAOK1 JMJD6 CDCA2 MED23 CYP24A1
SRPX2 ANGPTL5 LINC00111 BFSP1 EPCAM CYP4F29P NCBP2 SSR2 MRPS34 FBXO45 TRIM25 SLC35A5 WASH3P AURKA FUT2BP ELOVL5 MAML1 LTBP4 SRSF6 RASSF8 BTF3 CCDC92 BCL7A SNW1 NCOA4
TM4SF19 GOLGA1 MDM4 SLX1A-SULT1A3 MORF4L1 ROPN1L HEATR5A RANBP2 EBF1 PPP3R1 MIR191 FCHO2 ATL3 GRAMD1A MMP11 BCRP2 SEPTIN9 LINC00265 DARS2 DBP VSIR VCF1 LDLR COX16 RBM22
C10orf88 PCDH9 C18orf63 SNORD55 SPEF1 TMEM154 NUTM2D PFN1P2 HPS6 DDTL GPATCH4 ALKBH5 EIF2S2 TRIAP1 ARL2BP MIR4469 UHRF1 MAP4K1 MIR4803 TRMT44 RNF44 BCAS3 HIBADH CDK5RAP2 CAP1
HSDL2 RUSC1-AS1 ARID5B MRPL13 CBLN3 CDC20 RPL3 ARGLU1 MIR3191 SNAR-E RBCK1 WDR62 TRIP6 BRD9 BECN1 CEBPB DKK1 RAC1 CCDC43 C19orf47 LOC100507564 RNF115 EVI2B C15orf62 RUVBL2
ATG9B FUZ CITED4 REEP6 VPS26A EXOG TOP1 LINC02249 RPUSD4 SCO1 GPX8 SKIC8 USP15 MRPS12 SNAR-A11 ANKRD13A TM9SF3 COL8A1 CPPED1 TSEN34 APPL2 IDUA FUT6 USP3 NAA10
ACSS2 PMF1-BGLAP HNF4A GPATCH2 NCF1B SLC2A4 ASMTL-AS1 ALKBH4 SNORA9 STRN LOC100134368 YPEL3 UCKL1 ARHGAP12 RARS1 MRGPRG-AS1 GUCD1 TRAPPC14 SAC3D1 AMDHD2 IGF2BP3 RSPH3 FBXL8 XBP1 SNORA80B
KRTAP5-5 TBC1D10B CKAP5 AARS1 TOE1 IFT172 RPL31 NR1I3 SNHG5 BPGM C2CD2L LOC100294362 KMT2E CRYBB2P1 TMEM35B ERBB2 SRSF9 PJVK IFFO1 NFE2L1 TTC1 NUP107 SESN1 MED25 SLC25A13
KRT7 AHCY TPGS1 SLC10A3 MGME1 RALY PTGR1 BTG1 FTSJ3 ALKBH2 MTHFS MIR639 MAEA FLRT3 ATAD5 NUP37 STK10 LYAR MORC2-AS1 PNPLA8 SNAI3 LCAT RCOR1 BLOC1S5-TXNDC5 MIR4737
RBMX LZIC PDXP BTRC BRF2 FUBP3 NAA15 NF2 RIN3 SPP2 PPP2CB FGF5 FANCD2 MYOZ2 APOL4 ZNF253 RHBDD1 ARAP2 NDUFB10 C1QTNF9 BOLA3-DT TSLP SLC26A4 LIN52 MDH1B
HCLS1 SELENOO LOC100506368 FPGT RNFT2 CYP2A6 POLL TSC22D2 AKR1C1 RMND1 SACK1E SPSB2 HNF1B FAM156B H2AC6 TRIP12 ZBTB47 TAF1C CKS2 SNORD114-17 MACROD1 ALDH4A1 ILF3 MUC1 SLC34A3
TOMM7 PSAT1 DCTN6 HSPA5 TM2D1 MAFA PIGL MIR1181 BLTP2 DSCAM-AS1 HIF1AN CKS1B RASAL2 MYNN DCAKD ZNF286A TUFT1 HMG20B CELP DSCR9 CYP4F24P TAF1D SPRED1 SLC35E2A DYNLL2
GPX1 LPCAT3 SLC15A4 DCLRE1C MIR4429 STIP1 DDB2 SHKBP1 INPP1 ZNF823 MINDY2 WBP1 DNMT1 NSUN5P2 SLC67A1 SPATA33 TIGD2 INSL4 SPMIP3 DPP8 RPL11 PPIL6 PUM1 TEKTIP1 PLGRKT
KIFC3 IER3 MCU MIR3687-1 COL7A1 REL TFB2M TFRC HELQ AKR1C4 RNF114 NHERF1 ATP5MG SH3D19 THAP7-AS1 SOST ARMCX5 ELP3 CXCL9 TFPI2 CIAO2B ENKUR FXN DCK CEP350
HACL1 DUSP7 C9orf85 ZNF512B ZSCAN21 GTF2A2 CNTNAP3 TMEM250 OSGIN2 MON2 MIR4710 CRIPT IL23A SDHAF2 HAVCR1 SNORD114-6 FBLN5 NAGS SH3RF1 OR7E91P TCEA1 ZNF410 CDC42EP3 THOC6 PDE12
HYPK KBTBD4 EIF3D NR4A3 PIK3R4 NGB ARRDC2 ZSWIM4 MKRN1 MREG SOD2 RBKS STX10 STAT6 AP3B1 PHYHD1 NOS3 CHPF2 MYADM CCNL2 CCDC146 LOC389247 ZKSCAN5 USP47 UBE3B
BRAP MX2 EPN2 RAMP1 TAF12 SLC9B2 LOC148413 BCL9L ID3 FSCN1 PSMA3-AS1 GLIPR1L1 TRIM8 DUSP23 SIK1 RSRC2 PSMD12 NUDT22 EEF1A2 ZNF473 PTGES3 SCYL1 DPCD OXER1 KCTD10
TPI1P3 MTSS2 RALGAPA1 CEBPG ABHD10 MIR4674 KLHL40 RP1L1 PCNX2 CENPV AP3D1 RPAP3 SETD6 SERPINB8 SNRPD2 PPP1R12C FXYD7 SNAP25 NOA1 ANAPC16 GEMIN8 ZKSCAN2 SNHG15 RMC1 RMDN1
ARFGAP1 NEBL PFN1 ABCA17P PDCD6IP S100PBP CNOT9 GSDMB TLCD2 PIGB DNAI4 MYDGF TRAPPC12 SREBF2 GLB1 SLC36A1 ABCA1 SNORA24 LOC642361 TCAP HMGN2 ZNF580 VMP1 CLN3 PABIR3
ZHX1 PGAM4 GH1 DNAJB1 CDK11A MIR449A ELMOD2 SEC22A CEP44 IMP4 IQCN MAPKAPK5 SMIM7 UFL1 DPAGT1 C1orf216 NFKB1 TSGA10 NCK1 FCGBP CLDN24 TMEM183BP INSR GRAMD1C JAK3
AFMID WIPF2 AZGP1P1 CBX3P2 UPF3B MIR659 ROM1 TEX14 NKAP FNTB TEN1 MLX IQSEC3 MRPS24 LOC100288069 SLFNL1 EIF3H CCL7 LYRM1 NPLOC4 SCN11A POLR3B APPL1 SMARCAL1 CHRNA2
CHLSN ZDHHC5 LOC401052 ATE1 FBXO15 ARFGAP2 RAB9A SERPINE2 LPXN LOC100132287 PMS2P5 PITPNM1 NR2F1 LTBR FBXW5 MIR3198-2 FADS2 SLC25A36 ZNF321P PXT1 GIGYF2 INHBA UBE2Q2P2 HYKK STAM
CRTAP POTEM GDF9 MIR554 TMEM234 UBE2C ARHGAP45 ARSD F2 LOC286059 IFNGR1 GLO1 MRPS2 HDAC7 FKBP14 ZNF697 LOC91450 ARID2 XPNPEP3 HADHB UBE2D4 SLFN5 MIR193A RHOT1 ZNF664-RFLNA
NDUFC1 CDC73 ARAP1 SIPA1 ZNF487 TRIM71 LRPPRC ATP5MGL SOD3 IL24 PMS1 TMEM147 RTKN PRRT2 NOP14 POLR3F ZNF721 TAS1R3 PIM3 WNK1 C19orf12 TDG ITGB5 ZNF146 HROB
EIF4EBP3 MTREX ANAPC4 DAPK3 RAC3 ZNF717 LAPTM4B MVK RPL5 TADA2A PPM1L F5 FOXK2 RAD51B LINC00460 SNORD96B ALKBH3 MCM4 TTC39B CALU TMEM120A FAM95B1 INO80C GOLGA6A POLR1F
CELA3A FBXW4 SMC3 RPS10-NUDT3 TRAPPC6A NDUFS4 LOC100093631 ARB2A PCNA-AS1 LOC645752 PVT1 ROR1 NCKAP1 SUB1 PABPC1L MESTIT1 CBLL1 GCNT2 KLHL33 NOP56 CEP85L TEKT4P2 SNORD12B ZNF740 SUMF2
MEFV BLTP3B CLCN2 ITGA7 FBXW11 DMTF1 FIZ1 SETD3 CYP2S1 ARFIP2 EXTL1 TCF7L2 SUMO1 COX19 GDF15 MMP12 ZNRF2P2 ZNF276 FLJ42351 SNORD114-20 LOC100287036 KMT5A ANXA3 ZC3H13 ZSCAN2
EIF6 ADGRL1 SNORD95 SH2D3A GNA12 ADGRF3 LRRC46 GAS2L3 NUF2 ATP2B4 RIF1 SGO1 ATR MIR3926-1 MRPS9 NUMB CLDN4 ITGA2 MIR155 KARS1 CCDC85B LBR ARPC4-TTLL3 SNORD77 PARD6A
BABAM1 FASTKD1 METTL13 ANP32A FLJ36000 SLC25A25 MIR4519 SRGN ZNF326 MIR1282 ATP5IF1 RNF5P1 IL17F GGN SP4 LIN7C RPL41 EPHA2 SIN3A HSD3B7 CKLF EPCIP-AS1 GPR85 FAM76B TMEM238
DDT MYO18A NUAK1 PSMD9 FGFBP3 PHKA2 ARHGEF17 DCPH1 CUL9 SLIRP MIR450A2 KRT80 ST3GAL1 LSM14A TNRC18 SLC35E4 PSMD3 CASP7 ADGRG6 KANSL2 HSBP1 LIMK1 RHOB ANTXR2 MIR1973
MIR1909 SERGEF ICE1 TSACC ZNF607 MIR4280 CEP170B HAT1 TVP23C-CDRT4 NAA20 FGGY ZNF142 MRPS28 PEF1 NUTM2G ZNF408 FLII LOC728554 ANXA8L1 CERT1 FTLP10 MT2A POC1A TMEM233 EIF4E2
CUEDC1 TANGO6 SMG8 PRIM1 SLC71A1 CYSTM1 LGI4 CASC3 DDX46 STK11 ASB6 APOBEC3F ROGDI COA3 CST1 APH1A TMEM268 KCTD3 PYCR2 PPAN ZNG1E SNORA67 BGLAP CCDC61 NEK1
C3AR1 EHD1 PDLIM2 CCDC97 VEZT B9D2 PPIAL4E REV1 CTU2 ZFAND1 RPL10 SNRNP27 ANKRD20A4P ARHGAP22 MIR3654 TRAF2 DNM1L TRIM5 HIP1R SPEF2 TP53INP2 SH2D4B MDH1 CAPN7 NOL7
SHLD2P3 MIR4435-2 EFNA1 CNTD1 PARP4 TMEM14A CCT6B EXO1 INO80 IAH1 NHLRC3 NSA2 NDUFAF6 DNAAF19 CYB5A ETF1 CCT2 HSPB1 C11ORF48 ZNF277 C19orf48P RPS28 C9orf72 SENP3-EIF4A1 SLC71A3P
MDM2 KRTAP4-6 LOC153684 DPP3 INKA2 MIR4653 HABP2 ZNF213 RPL36AL PMS2P1 BIRC3 SEMA4B APOA2 AFG2A TPBG GARIN2 UBR5 ANKRD46 SHC2 LACTB2 MED22 OR4K5 CT45A1 TSPY8 RABGEF1
C11orf71 LOC440600 GNG3 LENG8 TRAF7 STRADA WIPI1 SNORD34 ADPGK C5orf15 KIF15 DCTPP1 PRDM11 SHC4 NLK NDUFAF5 CUL7 DENND1B CP RRAGC CLDN25 RPL23AP53 RABGGTB TMX2-CTNND1 DNAH1
DKFZP434J0226 DDX41 LOC285074 ACTG1 RNF7 OTUB1 TYMS EDN3 BTBD1 C3orf52 FIRRM DCAF11 RFWD3 LASP1 MSH6 PDE4A CHRAC1 PGPEP1 FAM111B RAD9B RNF216P1 CBX6 NACA KLHDC4 ARMC7
CPA4 RBM25 ATL2 NDUFA7 MIR4648 LOC100288846 MIR933 NFKBIA MRPS5 TNNT2 IZUMO1 ZNF668 LUZP1 CORO6 FEN1 MIR3134 SLC39A3 CXCL8 LRRC14 USP39 TNFRSF10A-DT IK HMGB1 ZNF26 CAPG
SH2B1 CYB5D1 EIF3G EXOSC8 LOC727924 LOC100289511 NUDT16L1 WSB1 FRK ZDHHC8BP CLUL1 RPS23 POLR2A TIMM44 DHRS12 C17orf75 RFX2 GDPD4 UBAP2L EXOC6 GALNT10 SEC24A POP5 SH3GL1P1 LOC729506
NBN SLC61A1 WASHC2A PCDHGC5 ADAM33 RNF20 COX18 NSRP1 EMP3 BICC1 FAM161B MIR190A CNBD2 SUCLG1 ZSCAN30 ULK4P1 MAPRE1 RND2 ZCRB1 NPPA-AS1 N4BP2 MCFD2 B3GNT3 UBE4A DDX49
PYM1 TGIF2-RAB5IF AKR1C2 DHX9 TPR CHFR LOC100133315 DIABLO CLDN5 ORMDL2 ARPC1A MIR936 ABHD14B CDHR5 ARL9 SMC4 H2BC5 COG4 TOP6BL SRSF2 HIF1A TNFSF14 TEX2 EMC2 TSPY1
ZBED5 RAD50 WDR35 PGAM2 DHPS INAVA ETV4 LOC652276 EIF4G2 TMEM120B H2BC21 PTP4A2 XAB2 ZNF185 SLC38A1 ATXN7L2 UBE2L6 H2AC4 IPO9 FAM168B RPL19 SMU1 MYO7A USP53 MUTYH
SIVA1 CCT7 SUZ12P1 SLC30A7 EPG5 H3-3B SOCS1 THBD MORN4 SYNGR2 MLXIPL SNORA71E TAF3 NDUFA11 MOCS3 PRNP TEDC2 AKR1A1 ASNS FOXD4L4 NBEAL1 THUMPD1 SLC12A8 POLR3G PRPF4
TBCC RPL26 ASB5 BIRC6 RSPH10B LINC01546 CFAP97D1 NBPF7P EIF2AK1 ZNF554 TMEM109 ZMYND10 CCDC17 EXOC3L1 FAM151B B4GALT5 C2orf42 TGIF2 STAG3L3 SNORD76 MIR100 CLCN4 TMCC2 SLC7A5P1 CAMSAP1
RPS4X YOD1 VNN1 SNORA17B IQGAP3 TARDBP ADPRM TMEM150A MARS1 BMPR1B EMC10 DENR GOLGA6B SMN1 LOC100287944 SRRM1 PEG10 PRR20E MYCT1 SLC25A39 ALG8 PLEKHA3 NOP58 ALG10 KDM1A
CEBPZ LGALS7B HMCES ARRB2 CCDC106 PAK1IP1 VPS35L MS4A7 LARP1B KLHL30 PACS1 SMPD4 MST1 TUT7 CRADD RPL19P12 PFKFB4 COPZ1 RDH5 ZBTB20 RICTOR DNAJA3 ZBTB37 MRPL17 CD55
PITHD1 ZNF43 SACK1G BRK1 CCDC71L SLC25A40 LOC100507557 LOC286359 LOC100132356 TMED5 TEAD2 MIR3180-4 TRIM35 TRERF1 EEF1AKMT3 TOP3B BSG UBE3C PHB2 LRP1 SLCO4C1 SNORD29 NR1D2 SERTAD4 ACOT2
SRSF1 BTD ADORA2B HAPLN3 ANKRD13C ANXA11 YBX3 LOC646999 STX6 STARD7 NDUFA10 CLDND1 ZNF286B USP30 KDM2B TRPM7 ZFC3H1 AAAS ZNF83 CCDC184 PPIAL4F CENPW DUSP6 SCAND3 MPLKIP
GYS1 TTTY20 ELAC2 LSM12 RABAC1 NANOG LOC100379224 B4GALNT1 LIPT2 GSS VAMP1 PSMD1 TXNIP FOXD4L5 DDX18 PI4KA PARL HDAC4 C8B SLC35D2 MIR181B2 AFG1L LOC100506990 ATG5 SNAPC5
KPNA2 PCBD2 ARC KLHL15 FKBP1A-SDCBP2 TSLIG1 PHLDA2 RPUSD3 GTF3C5 ZNFX1 MIR4676 SNORD93 PIP5K1C OSBPL3 MRPL45 SNX15 CSRNP1 IGFBP3 ASPSCR1 GPATCH3 ACTN3 RASA3 PSMD14 ZNRF2P1 PLSCR3
UBXN8 MTHFD2L CCAR2 BTBD7 MIR1288 SNORD59A RAPGEF5 SCAMP2 ANGPTL8 GALNS ZNHIT2 FBXO5 FKBP1A DRP2 CRTC2 BMAL2 JUP TRIM54 AP1G1 YJU2B TPST1 WEE1 MIR1245B RPF1 PDCD7
HASPIN STAG3L2 GOLGA8IP RNF11 OSBPL8 CPNE4 BACC1 TPT1 BAMBI IGF2BP2-AS1 UPF3A TAX1BP3 LPIN1 SGSM2 TUT1 LARS1 LRRC37A3 ZC3H7A MIR548Z CBARP EXOSC4 SPTBN5 CASP10 ELANE ZC3H12A
WDR45 CTNNAL1 CNOT1 PSMD7 KIF5C TPCN2 NUP88 CPSF7 SRXN1 BCAT2 FAM138F CHAMP1 STK25 AIFM1 CDV3 RNF185 ZC3H15 SPTSSB ATG101 MET H2AZ1 MARCHF4 TBC1D5 BHLHE40 GJC2
FBXL9P PSMD13 ENO3 PON1 MRM3 STOML2 RPTOR TNFRSF6B SLC4A1AP ARL14 ZC3H18 MIX23 IGFN1 EGLN2 TMEM242 COX11 KIAA0319L DSTN PHOSPHO1 HSPB8 TUBG1 ZNHIT1 CES2 RPRD2 WRAP53
TMEM51-AS1 COA5 APOC1P1 MCM10 PLPP1 SNORD2 SHMT1 POLR2J3 ZNF805 ORMDL1 BCL7B TBC1D14 XPOT DIAPH1 SAA4 LOC100287042 PPP1CB WNT9A FAP EEF1AKMT2 NOP14-AS1 LOC728752 TBX6 BBS1 LOC389906
SNORA71B ELF3 TRIP4 RANBP10 LBX2 AP5Z1 POLR3C CNOT10 TRIM32 CCDC144A PSG2 PLCD3 MFAP2 SULT6B1 AZGP1 HAPSTR1 JPT1 COPS4 ZSCAN16 GIN1 ZNF341 CTPS1 RPS24 GLI3 SOCS2
IGHMBP2 GABPB1 NRAS DTL SLC9A3-OT1 RBM28 SCARNA16 AIDA GARS1 SNHG6 LOC728819 REXO1 PMS2P3 CCDC88C ITLN1 CDK14 PTPN14 HPS5 GARIN5A MITD1 ANGEL2 ZDHHC7 SCAF1 SPTBN1 ARPP19
RPS8 DESI1 CINP FAM114A2 SERF1B TASOR2 XKR7 PRDM1 G6PC1 CEP57 LOC388242 E2F5 NCKIPSD MYO9B MIR4257 GPR15LG LYPLAL1 TMEM144 RIN2 RPL18A CTSO MUL1 SNAR-A14 TCP11L2 SMTN
TBC1D12 NRBF2 RPL15 DYNC2LI1 PARG GORASP2 APOL2 SLC45A4 MESD MIR4522 SLMAP MTF2 SCOC PPP2R3C NFYB RAD17 C9orf163 TIMP1 TRIM67 RIMBP3B NFU1 PURB OR3A1 MCAT RAPH1
CD151 MIR4724 MBD5 CAPN2 LRWD1 DDX11L2 SNORA16A PRKRIP1 SLC26A9 LINC01011 VPS18 R3HDM2 SAV1 MSRB1 FRA10AC1 TFDP1 PCIF1 SYT1 CSF3 LOC100128361 CCDC59 RPS15A VTA1 IFITM1 POLG
IQUB SLC19A2 ITCH PLCXD1 PHF21A FAM86C1P PGP GEMIN4 RFX3 NFKB2 SNORC ENAH SCNM1 AURKAIP1 TTC8 TNFAIP3 F2RL1 MEF2B H1-2 RPS19 SNAI1 HSPD1 ETHE1 ADNP2 KIF20A
SERPINE3 FBL MIR4690 MIR483 CASZ1 COX6B1 RWDD1 FAM8A1 JUND TRIM59 LOC100129917 C11orf86 ZC3H4 RANBP6 DMAC2 SNORD83A DNAJC25-GNG10 SPNS2 POLDIP3 COQ9 SDHAP1 GATD3 PPP6R3 RSL1D1 MARCHF2
ADAMTS17 WNT1 ULK4P3 IL1RN PLPP6 LOC100134868 SSR1 ATXN2L ACYP2 MYBPHL SULT1A1 ORAI1 RASGRP3 IDS PM20D2 GABPB2 GSTT2B BFAR SH3TC2 BCS1L SERPINA3 NUCB1 IKZF5 IFITM3 RPP25
VPS11 MIR605 PTP4A1 FOXD4L6 ODAD4 SH3BP5L SLC25A51 ANKRA2 ZNF346 SNORA14A TMEM43 DSTYK CENPF IGFLR1 MZT2B LRRK1 PCGF3 STK17A FAM25G VPS4B PPM1B FOXD4L1 MIR3652 TPD52L1 TMEM216
PKP4 TLL2 SLC7A11 CENPN RDH12 RPS6KA1 BKGD NFKBID SNORD50A GTF2H2C_2 VDAC1 CCDC82 TNFRSF10B RPLP1 CPSF3 CYC1 MIR4276 ALAD CAMLG MIR425 LOC440300 ACTC1 SENP7 MAFG-AS1 ADAMTS12
TEAD4 LOC613038 SERPINE1 LRFN4 CTNND1 RPA3 ZMYM3 TMEM14C LIN37 LAMB3 STMP1 IL13RA1 ENTR1 NUCB2 PARK7 BOC FBXO24 RPL24 TSEN15 DUS4L POLA2 TOPORS LOC440910 ZNF285 MYH9
VGF METTL16 ITGB4 TBL1X NDE1 RCCD1 ZKSCAN1 APOBEC3C IDE POLE4 MSH4 MIR4775 AGPAT1 PEX3 SLC25A28 FAM66A LMNB1 FAM197Y2 CSE1L IL17RE CTTN SPSB1 BRWD1 POLR2J4 BRD3OS
PIGG AHCYL1 WDR5B MTRNR2L1 PPP1R12A SLC25A3 WDR43 MYEOV SF3B4 SF1 ZBTB11 S100A6 POM121L1P CCDC40 TTC39C NFYC CLSTN1 SCARNA13 PPIA CD160 DDX20 PA2G4P4 THUMPD3 MIR4492 CORO1C
PSG3 REX1BD BICD1 MTNAP1 CENATAC STX1A MAGT1 MTG1 LRP10 TENT5B NDST2 WDPCP ZNF767P KLF6 APTX SNORD36C CLDN7 TGFB1 ELOA3BP DUX4 ATF5 OTOAP1 ABHD2 GOT1 GOLGA8G
MIR26B ITSN1 ZDHHC6 MCUB MAGOHB UBR4 FOSL1 GTF2IRD1 SYMPK MRPL57 TTLL5 FBXO11 PRR11 BAGE5 CFAP68 UBALD1 CAPS2 RTEL1-TNFRSF6B FERRY3 FBXL19 CARMN TRIM7 PRDX1 LLPH COL6A4P1
YWHAQ TCEA2 TFAM DHX30 ZBTB4 SUMO2 UGT2B4 SLC30A6 SNORD54 ANKRD12 CHKA DDI2 MYO1B TCHHL1 PAEP NECTIN2 HSPA4 FPGS CXCR5 HNRNPAB SNAR-A3 SLEAR GNGT2 ASH1L SUPT4H1
LINC00114 COQ6 CYP2B7P FAM86DP SCAP DNMBP ESF1 PRORSD1P C20orf204 PTN GNPNAT1 HK2 MAPK3 NRG4 TATDN3 NOG SNORD28 DRAP1 CUEDC2 TRIM6-TRIM34 MIR3200 C1RL FRG1BP HSPA9 PPM1H
CPLX2 EMC6 ZFP91-CNTF ASB8 NOMO2 HNRNPH1 ARF4 DDR2 ULK1 MCM3AP-AS1 RUFY3 LTC4S LINC00612 PLEKHG6 SPICE1 RAB17 PARD6B PRPSAP1 TMEM126A NFS1 CHUK PIK3IP1 GOLGA6L5P MAP3K7CL TRMT2A
FDPS LPAR2 ALG1L1P SHARPIN LTN1 TUFM KCTD11 MED26 CAPRIN1 LOC339593 INPP5B TMT1B METTL3 ZNF569 ZNF207 EXOSC9 CNPY2 AP4B1 LYPD3 SART1 ZBED2 DNASE1 LINC00242 LMF2 CDK9
ACP2 DIRAS1 UTS2B TIGD6 DCUN1D3 PDE7A LOC100128682 SPRNP1 ST6GAL2 MTERF3 EPAS1 ZNF337 RABL3 HIPK3 MYL12A ZNF140 CDRT15P3 WASH7P BPNT2 PPA2 ELOVL7 ZNF628 MIR4687 CNP SNORA61
DAZAP1 SUPT5H ISM2 GSDME POFUT3 CDCA8 PHPT1 NAPEPLD IL18 RHOQ DECR1 TRAF6 HIVEP1 POLR1C WASHC4 GPR132 RCN1 CAPZB PPFIBP1 RPL9 ERCC6L2 CD3D CKLF-CMTM1 ZNF20 GBP2
KNTC1 BCAS2 SDC4 RUSC1 FANCL IGFL4 GOLGA2 LRSAM1 CNPY3 PRMT5 KPTN NOL12 TFF1 TCF25 KIAA0319 RWDD3 KRABD5 PSMG1 SEPTIN7 SLC6A9 ZNF274 CCDC144BP HIBCH OTX1 LMO7
RPS11 ADGRF2P NUDT15 TBC1D3P1-DHX40P1 VCPIP1 SNORD114-28 SLC35B4 STARD10 HSPA1L TENT2 LAG3 SNORD70 ARL6IP4 CMTR2 MRPL1 CRB3 ZNF497 AGA DLG4 ARRDC3 DCBLD2 DDX42 IREB2 SCO2 EHBP1L1
TKFC SLC1A5 PRMT1 MIR570 TMEM191C NKIRAS1 NEXN GPER1 IRF3 CRACR2B MIR3689E SRSF7 CXorf58 SRSF10 EXOC7 TNFRSF10D MIS12 RBM34 SNORD12 MIR4761 CIITA PEPD ABCC6P1 TMEM161A TPM2
WDR74 ABCF3 MICU3 ANKRD19P MPP3 LOC100129361 RNF121 LINC01816 ARHGAP27 DMKN UTP3 SPTAN1 C3orf18 DNM1 SLC25A24 ZNF263 HGH1 MIR4729 XRN1 MRPL9 ZNF226 SAAL1 SNORD114-5 BBS10 LZTR1
ASB7 PRC1 ZFYVE16 ITFG2 MTRF1L EIPR1 TBCB SNORA71A ZNF350 PATL1 RHOT2 SFPQ ZCCHC3 LOC100505795 RPL37 ZCCHC10 ZSCAN31 P4HA1 BROX RUFY2 COPS8 TMEM200B TXLNA RANBP1 UCP2
MAPK13 BLMH CYB5R3 RBM47 COG1 SCARA3 TBC1D25 LAMB2 PABPC1 SNORD104 AGBL3 KRTAP4-8 GMEB2 TMED2 ITGB1BP2 STYXL1 MRPL21 SLC13A5 AIMP2 DALRD3 GTF3A ARMC8 CDKN1B MBTD1 ACADVL
ZFYVE21 RPL21P44 GUCA2A NECTIN1 MIR1293 BLOC1S3 TM4SF19-DYNLT2B METTL18 ZC3H12D MIR4426 TTC13 DENND5A GALNT7 RMND5B CMIP MAP1B G6PD ZNF702P IDI1 PALD1 SERTAD1 OGFOD2 SPRN SEC24C ATXN7L1
RGL2 RSRC1 GSPT1 FAM138A LOC730668 SAMD9L ITPKC MARVELD2 GALNT15 MRPL16 GEM EARS2 NAT14 DUX4L3 EDN1 IFITM10 UGP2 LSG1 STRA6 GBP5 SOAT1 PRR7 ZNF789 INHBE ALKAL2
IL4 MYL6B TIMELESS FIGNL1 CHMP6 CEBPA GGT3P ATMIN MIR3689D2 OLFML3 PRKCI ABT1 GRK6 PRPF31 SDHAF3 ZNF23 AREL1 KNL1 FSAF1 ID2 ECPAS SLC12A4 PRKCA LOC154761 MNT
PLIN2 NT5DC2 NAT10 AZI2 CTRB1 LOC100506124 ADA LYSMD1 RCAN3AS PITPNC1 MUC20 TRMT11 MKS1 PDXDC2P-NPIPB14P GMNN SPAG5 ZFAND6 CRYGC COX5A NEURL2 MTX1 DNAJC4 SLC16A3 TINAGL1 TYW5
RESF1 WRNIP1 BCL3 CYTH1 TYW1 MRPL18 SNAR-A6 EIF3E CWF19L1 MSTO2P SNORD32A CABIN1 NDUFA13 MED9 DORIP1 SLC39A9 RPSA TOB2 SNORD87 MIR3936 TARS1 COXFA4L3 GON4L DPM2 TTI2
IFI16 MICU1 SLC5A11 UTP23 TTR USP38 ATP6V1H LRRC57 ARHGEF2 VASP CCDC12 C6orf120 PSMA4 RTN2 DDX3X ETV5 ADSS1 LOC400927 MIR4485 ERH LOC100289650 GPR75-ASB3 ZFP36 MIR941-3 MTTP
LOC339803 C1RL-AS1 MRPL27 SERPINB1 MIR1245A CHMP4A GRK4 PARP8 HPN PSMB1 AGAP11 COQ7 FAM185A THRA KHSRP RBMS1 ERC1 PTMA CCNDBP1 BTBD10 PRICKLE4 NOP2 CENPB KHK SLC16A6
ATP6V1G1 SLC2A4RG TMEM141 KMT2D NPTN ESCO2 IL11 MIR596 HCRT HAAO TAMM41 APOE SELENOP TMCO6 YTHDF3 RSF1 MRPL55 SRC RPL36A-HNRNPH2 HOXD11 NXF1 RPAIN SARM1 POM121C CCL27
DMPK ZNF555 NLRX1 SEH1L TK1 ZFAND3 PYGO2 RAB32 RNASE3 MIR3180-1 PRSS36 COQ8B RASSF3 CAGE1 LOC100289656 ERLEC1 MIR545 NEMP2 EIF5B KLF7 MIR941-2 RXYLT1 FPGT-TNNI3K PANK1 CACNA1H
DDX19B SNORD114-30 SNX18 MTG2 GFM1 SPATA17 CDC37 CXCL17 MRPL54 MAPKAPK5-AS1 ARID4B HIGD1A ATG16L1 XPNPEP2 TRMT1L ADSL LINC00184 TLE4 TOMM22 ZNF598 LRATD2 TMEM138 RNF34 TAF6L DEFB135
MPC2 ERLN PLG MIR3928 RRAS COPE LEMD3 CLEC16A TNRC6A PPP4R3A AOPEP MACC1 HS3ST3B1 CCNT1 PPP2R2A DAZAP2 NDUFB3 TBC1D23 DR1 CRYZ ACAD9 MTRFR ITPRIP TRIB1 INTS14
ANKZF1 LLGL2 NDUFS7 TBC1D8 RRP1 SLC26A6 BRPF1 VNN3P LAPTM4A CAMK2D C2orf78 LRRC8A PON2 DDX54 MASTL CCDC24 PYGM ACP6 CCDC47 MIR611 NFKBIL1 PGBD2 POLR1H MIR3188 DUSP3
PNN CDC6 CCDC57 TTC21B SRCIN1 PTPN9 PTDSS2 RECQL4 KPNB1 DYNC1I2 BMS1P4 DNAAF11 ARHGAP21 MIR4651 THEM6 SNORD44 NIPSNAP2 MRPL45P2 DDX27 IPO4 JPX RTN3 CDK15 LRP11 GEN1
LRRC41 NDUFA2 IRF2BP1 TOR2A ITPR2 GSG1 LOC100289230 ADAM10 PFN2 KLHL4 FST TUBGCP2 LSM7 MIR2116 PI4K2B EFNB2 DBF4B PRICKLE3 DISP1 TMEM198 AKR1B1 MYOCD HIC2 C1orf74 ELOA3P
PLD3 URGCP-MRPS24 ERBIN DUSP4 YPEL5 POU2F2 MMP10 TBC1D3H C19orf53 NBPF14 OXNAD1 ADAM15 PPIL3 ATP5MC3 TTC9 SYS1-DBNDD2 EIF4A2 COXFA4 PRR13 IRAG1-AS1 FANCC CSNK1G1 DNAAF4-CCPG1 SPEN ANKRD20A8P
PPARD PTGS2 MYO1C COMMD6 RAB26 CCDC171 NCSTN CEACAM18 JMJD7 CENPS-CORT ABCA5 NDUFA3 PPIP5K1 MYH16 ZNF565 ARL4A CAPN1 EIF1 EDA2R ZDHHC2 DPP4 RNF135 MAPKBP1 NCAPG HEXA-AS1
CITED2 MIS18BP1 SLC75A1 SLC45A3 MCRIP1 RTCB ZSCAN32 ELMO2 SEC13 RPL7A ITIH4 SLC35A2 ELP6 CPSF1 GNGT1 RBM4B TTC28 CCT5 GSE1 IKBKG CACNB4 TMEM69 IQCH CHMP3 CCT6A2P
MAGI2-AS3 HAS2 KATNB1 INF2 VIRMA BRWD1-AS1 SGMS1 DENND5B AURKB FAM138E ABI2 SMYD5 FCHSD2 TRMT1 DHX33 IMP3 SOCS5 ATP5ME RUVBL1 PCBP2 SEC61B TRAM1 EIF4A3 CACNG6 SNORD114-18
LUC7L3 INTS6 LRCH4 SERP1 PPP3CA-DT SNAR-A7 PSMC4 CKMT1B IMMP2L DUX4L5 CBR3 DYNLT2B NAT8 DRC8 SRRT KLK6 JOSD2 MYL6 IDH3B SCN8A CCDC174 IL31RA RAB11FIP3 LEAP2 SH3PXD2A
GADD45B GOLM2 METTL26 MIRLET7F1 RHOG LOC100505782 ADAMTSL2 TBC1D17 MIR4713 KY YTHDC1 ZNF503 VNN2 PSENEN AKAP8L SLC38A6 FLJ13224 PHF10 RPH3AL TFE3 ABCC6P2 ZFAND2B SMPDL3A DDX10 ODAD3
ACAT2 INTS10 LOC148696 LGALS7 SNORD114-4 CHCHD1 ZNF765 C19orf25 SERPINH1 SRA1 H2BC14 TRMT10C LOC100506083 DNAJC16 JMY ZNF428 NEURL1 FAM66B YTHDF2 SUPV3L1 PIGH ZNF484 DGUOK TMEM101 ACTR1B
PANK2 UGT2B11 DNAJC27-AS1 CCT3 ST7-AS1 ARMC1 MELK LOC284865 ACBD4 IER2 SPTLC1 DTNB TOX4 RAB11FIP5 VAMP5 ALDH3A2 STAG3L4 COASY H4C8 C4orf51 ZNF800 EIF5 CIMIP6 MIF4GD NAGK
PPP1R15B API5 HEPN1 LOC100129148 SNORD12C GIPR MON1A DMAP1 ACAD10 DDN SRSF4 IFT80 AP2S1 GTF2IP1 CAVIN1 BORCS7 C3 MIR4707 MGAT4B GOLGA6L10 SEPTIN2 MPHOSPH8 FAIM CHRNE USP4
UBE2H PRR20C ZNF18 RPL32 CCNI ZNF737 PLAU GON7 ABCD3 ELOC CYB5R4 TRIM13 ANAPC2 RAB34 ZFP1 FASTKD4 CLASRP MYO1E UGCG LBH PRXL2A ZNF776 ANKRD11 C18ORF21 WAC
PIP4K2B FBXL22 ORC4 ATF1 ZNF516 INVS PLK2 GTPBP1 PTCD3 NEIL3 ZNF566 RAD1 DCAF16 TMIGD1 FNDC3B HRCT1 RIOX1 ATXN1 RNASE7 MLPH LOC100272217 THADA SLC25A35 CNOT4 SLX1B-SULT1A4
DRG2 RPL38 PRCC KRTAP21-3 SACK1H IL10RB MIR3142 CROCCP3 SNRPA KDF1 SPPL2A LOC440028 HAGH SKIDA1 GPHRB PPP2R5A PAQR6 FMO9P NBPF1 NT5C SAR1B SEMA3C EFTUD2 MAP1LC3C MUS81

Gene list: FOSL2
FOS-like antigen 2. The Fos gene family consists of 4 members: FOS, FOSB, FOSL1, and FOSL2. These genes encode leucine zipper proteins that can dimerize with proteins of the JUN family, thereby forming the transcription factor complex AP-1. As such, the FOS proteins have been implicated as regulators of cell proliferation, differentiation, and transformation. [provided by RefSeq, Jul 2014] (NCBI Entrez Gene Database, 2355)
Link: http://www.ncbi.nlm.nih.gov/gene/2355
